Congenital Pain Insensitivity
Homo sapiens, Enrichr library DisGeNET

Set type: genes associated with a disease
Resource: https://www.disgenet.org

Genes (10):
LIFR NGF NTRK1 PRDM12 SCN10A SCN11A SCN9A TAC1 TRPA1 WNK1
